Organism: Escherichia coli K-12
Source: Gene Ontology annotations
Aspect: molecular function
Evidence codes: IBA biological aspect of ancestor; IDA direct assay; IEA electronic annotation

Genes annotated directly (1):
- acs: enables, IDA PMID:7751300; IEA; IBA

GO term: acetyl-CoA synthetase activity
Catalysis of the reaction: acetate + ATP + CoA = acetyl-CoA + AMP + diphosphate.
Identifier: GO:0003987
Synonyms: acetate-CoA ligase activity; acetyl-coenzyme A synthetase activity
Parent terms: is a CoA-ligase activity
